Organism: Schizosaccharomyces pombe
Source: Gene Ontology annotations
Aspect: biological process
Evidence codes: IBA biological aspect of ancestor

Genes annotated directly (1):
- hom6 (homoserine dehydrogenase): involved in, IBA

Further genes annotated to more specific terms (27):
asn1, caa1, eca39, hom2, hom3, ilv1, ilv3, ilv6, lys1, lys12, lys2, lys3, lys4, lys7, lys9, maa1, met11, met17, met26, met6, met9, SPOM_SPAC1783.01, SPOM_SPAC57A7.07C, SPOM_SPAC9E9.06C, SPOM_SPBC12C2.03C,
tda1, thr1

GO term: aspartate family amino acid biosynthetic process
The chemical reactions and pathways resulting in the formation of L-aspartate or any of the amino acids synthesised from it (L-asparagine, L-lysine, L-methionine, L-threonine and L-isoleucine).
Identifier: GO:0009067
Synonyms: aspartate family amino acid anabolism; aspartate family amino acid biosynthesis; aspartate family amino acid formation; aspartate family amino acid synthesis
Parent terms: is a amino acid biosynthetic process; is a proteinogenic amino acid biosynthetic process
Child terms with annotated genes: L-aspartate biosynthetic process (2); L-lysine biosynthetic process (8); L-threonine biosynthetic process (5); L-asparagine biosynthetic process (1); L-methionine biosynthetic process (10); L-isoleucine biosynthetic process (5)
